regulation of protein import into nucleus
Drosophila melanogaster, Gene Ontology annotations

Any process that modulates the frequency, rate or extent of movement of proteins from the cytoplasm to the nucleus.

Identifier: GO:0042306
Synonyms: regulation of protein import into cell nucleus; regulation of protein transport from cytoplasm to nucleus; regulation of protein-nucleus import
Parent terms: is a regulation of intracellular protein transport; is a regulation of nucleocytoplasmic transport; is a regulation of protein localization to nucleus
Regulates: regulates protein import into nucleus
Child terms with annotated genes: positive regulation of protein import into nucleus (4); negative regulation of protein import into nucleus (3)
Aspect: biological process
Evidence codes: IMP mutant phenotype; TAS traceable author statement

Genes annotated directly (3):
- sgg (shaggy): involved in, TAS PMID:12486701
- tamo (tamo): involved in, IMP PMID:12653959
- tim (timeless): involved in, TAS PMID:11178250

Further genes annotated to more specific terms (7):
- p53 (p53)
- wts (warts)
- rempA (reduced mechanoreceptor potential A)
- rdx (roadkill)
- S6kII (Ribosomal protein S6 kinase II)
- Klp64D (Kinesin-like protein at 64D)
- Nup154 (Nucleoporin 154kD)
